Organism: Homo sapiens
Source: Harmonizome dataset GO Biological Process Annotations
Set type: biological process
Association: gene-biological process associations from curated gene annotations
Measurement: association by literature curation

Genes (747):
PURA, TRIB1, MAD1L1, BAG6, SPOCK3, BCL2L12, EIF3E, ANAPC10, SOCS5, GPD1L, TARBP2, GIPC1, NPM1, PSMC2, HFE, FABP1, GADD45G, SPINK14, PRKCG, ANAPC11, PRKAR2A, ABL1, GMFG, NOL3, WWTR1,
GLMN, GAS6, MAP2K5, CDC26, RPS27A, SERPINA12, SMAD7, PID1, PAX2, PELI3, PARD3, CENPF, DNMT1, GADD45A, ZNF675, VIL1, MDM2, FABP4, F2, DUSP5, NOC2L, CRB2, SPINK6, SERPINA4, PSEN2,
SFRP5, IBTK, PSMD6, NGF, PYDC1, FNIP1, SOCS3, UBB, EDN1, PSMB9, AGO4, UBE2E1, BIRC7, INS, LRP5, BUB1, IFT54, ADARB1, NLRC4, CACTIN, ADAR, MMP9, JUN, UBR5, TIMP3,
EIF2AK2, CTDSP1, ATG5, SLPI, SERPINB12, NOG, UMODL1, KLHL22, CST8, CDC16, ANAPC5, NANOS3, PSMD3, PBLD, KAT2B, PATL2, PTPN3, USP44, KIRREL2, DUSP3, CD300A, SPOPL, IREB2, PSMA1, PSMB3,
RGS4, CELF1, PSMA2, DAB2IP, SERPINB13, CST4, UBE2D1, FOXP3, CTBP1, CDK5RAP3, RPS6KA1, GRB7, CST9, THY1, SPRED2, WNT9A, SPINK9, SPP2, SPRY4, ITIH1, PRKCZ, SERPINA11, EPRS1, CASP3, NIBAN1,
CST2, DUSP22, CLN3, ERRFI1, KLF4, PSMD10, PSMB10, SAMSN1, GPX1, CNOT1, GNAQ, CD44, ZNF540, PRNP, EPHA1, PSMB8, TRIM21, XIAP, PAIP2B, TLK2, CAV3, TAF9, NELL1, AKT1, TNFAIP3,
UCN, MAD2L2, PSMA7, BANK1, CAV1, DUSP6, MLXIPL, P3H1, ANXA2, IGFBP3, SERPINF2, BTG2, DUSP18, SERPINA1, RGP1, DUSP9, PDCD4, TIMP2, TNFAIP8, PSMD8, RGS3, RPS6KA3, COL6A3, PAIP2, CBLC,
COL28A1, HSP90AB1, SOCS4, PSMA5, GPS1, DDIT4, PSMC6, SERPINI1, BMP4, EIF2B5, PRG3, PPEF2, FHIT, DNAJA1, CST5, ISG15, PRKRIP1, NANOS1, CDKN2D, USP47, CSNK2A1, SERPINE3, PDCD5, RAF1, PSMA3,
PARK7, SH3BP5, PSMD14, TRIB3, TRIM39, EIF2AK1, TRIM71, TSC1, BUB3, KIRREL1, PLAT, SPRED1, INTS1, INCA1, PLK1, BDKRB1, PRKN, MTF2, ENPP1, ATM, CTNNB1, CAPRIN2, OTUB1, FBXO5, CPEB1,
SEMA4D, TESC, PDPK1, NLRP12, PPM1E, SOCS7, SPINK4, SPINK2, SYNCRIP, EIF2B4, FURIN, RGS14, HEXIM1, SERPINA5, APOE, TRIAP1, PRKAR1B, SERPINE2, RNF34, BIRC8, CEP43, IGF1R, GCLC, CAPN3, AIDA,
PDCL3, PSMC4, MACROH2A1, ADIPOQ, SERPINA7, DDX3X, TOB1, BRCA1, PER2, EIF2AK4, WFDC10B, HYAL2, CDKN1A, OGA, PSMD2, DUSP16, SIRT1, GPS2, MT3, LCN1, TFAP4, CAMK2N2, CST6, USP17L2, SERPINA3,
SHH, CAST, PSME1, AGO1, PSME3, ATG7, DUSP21, NF2, SPRY1, CRIM1, ECM1, EIF4EBP3, SERPINE1, LAMTOR5, PSMA6, SERPINB5, AMBP, USP14, WFDC12, OPHN1, EDNRB, DMD, FBXO7, PSMD7, MIF,
ITIH4, WFIKKN2, GSTP1, PSMB2, GBA1, APLP2, BST2, TFPI2, PCSK1N, CDKN2A, LRRK1, WFDC1, SPINK5, SERPINB1, WNK1, UCHL5, CDC23, BDKRB2, ZFP36, SUPT6H, RBM4, VEGFA, FXR2, CDK5RAP1, TIA1,
PSMB1, PRDX3, PDE4D, HDAC6, CARD18, SRP9, PPP1R16B, ZNF207, PSMD11, HRG, WFDC5, UBE2C, SPINT2, R3HDML, SNCA, TNFSF14, ITIH2, PSMD12, ANAPC1, DAPK3, SPI1, SERPINB9, PTEN, SPRY2, WFDC10A,
TNRC6C, BAG5, PICALM, SNX25, PSEN1, GTPBP4, LAX1, SPOCK1, SPINT3, YWHAE, NTRK3, DNAJC1, SAMD4A, AGT, KDM1A, CPEB3, PSME2, PLPP3, CRIPAK, IFI16, WFDC2, UBXN1, LATS2, THBS1, PSMB5,
KDM5A, CIRBP, PSMC5, C3, HHATL, PSMD4, CST9L, ACER2, WFDC3, YWHAG, SERPINB3, RAB23, PCID2, IGF2BP2, CIB1, PI3, ANAPC4, SENP2, COL7A1, ZGPAT, UBC, SNTA1, UBASH3B, CDC27, NR2F2,
LRP6, PSMB4, SRC, RACK1, BMP7, DUSP8, HGF, NXN, PI15, IL1B, CPAMD8, PRKDC, PKIG, SERPINA9, LXN, GPC3, SERPINF1, DNMT3B, EIF2B1, KLF15, PPM1F, PSMC1, DUSP10, HERPUD1, CST11,
PBK, TWIST1, BIRC5, PPP2CA, CDKN1C, NAIP, VTN, LATS1, DUSP19, LDLRAD4, RARA, SOCS6, GADD45B, PHF1, PI16, PPP1R1B, PROS1, PSMD5, DVL1, PRMT3, NUP62, DNAJC3, RABGEF1, GSK3B, CRY1,
ITIH6, SOX4, HIPK3, TIMP1, INPP5K, MYOCD, PML, UFL1, MALSU1, EIF2AK3, NCK1, BIRC3, SMAD3, SPINK1, INSM1, POR, PSMA4, PMEPA1, IL2, PRR5L, PARP10, SFRP1, APC, PTK6, SPINK7,
ZBED3, GIGYF2, BIRC6, NTF3, NCK2, AHSG, TSC2, CDKN2B, DNAJB6, STRAP, PTPN2, IGBP1, CD109, IGF2BP1, PTPN6, DMTN, PRKAG2, PRKCA, PEBP1, CELF4, MECP2, CHORDC1, USP4, WEE2, PTPRJ,
YBX2, JARID2, SPINK8, PAQR3, DKK1, TTK, CEBPA, CRTAP, SH3RF1, PAK2, MICAL1, OPRPN, PTTG1, WFDC13, OGT, BIRC2, ARRB1, PDCL, BUB1B, MAPK8IP1, ITGB1BP1, CNKSR3, PSMG2, LEF1, SFN,
SERPINC1, PSMB7, SMAD6, CSTL1, CAMK2N1, RIC1, TINF2, LRRK2, SERPINI2, IGF2BP3, IDE, SERPING1, COL4A3, CTDSPL, CST7, CCAR2, ILK, SVIP, SLIT2, CSTB, FXR1, CTDSP2, CDK5, RENBP, PSMC3,
SERPINB8, UCHL1, RNF139, ATP2B4, SERPIND1, HHEX, GAPDH, PLAUR, ANGPT1, SENP1, CARD16, TAF7, ENC1, KNG1, ZFYVE28, SMYD3, CDKN2C, RGS2, GMFB, CR1, AVP, SFRP2, HSPB1, AQP1, TFPI,
TARDBP, CAPRIN1, LIMK1, MAS1, PKIB, CST1, ANG, TNRC6A, TRIB2, TRIM27, EIF4EBP1, CSNK2A2, PYCARD, A2M, ATRAID, RB1, BAK1, IL10, WFIKKN1, DUSP26, SMPD1, TEX14, MVP, TRIP12, SIAH2,
DUSP14, DUS2, AGO3, GABARAPL2, IFI6, SERPINB7, IRAK3, TMEM59, IGFBP5, GFRA2, SPINT4, PPP1R1A, CPEB2, EIF4A3, ITIH3, RECK, MAD2L1, ARRB2, PSMF1, NANOS2, EIF2B3, PTPA, HMGCR, MRTFA, FMR1,
PSMB6, NFKB1, MLLT1, CLN8, SERPINB2, SIN3A, PPP1R15A, CCNB1, XDH, PAX5, PRKAR1A, SOCS1, CD27, WAC, APP, DUSP2, CDC20, HEXIM2, PSMD1, CRYAB, INPP5J, RFFL, DBNDD2, SERPINA10, ANOS1,
SIRT2, ITIH5, SUFU, CSTA, IL6, SSPOP, PKIA, SKI, VPS28, SPINK13, BAX, DHCR24, TP73, SPRED3, ANAPC2, SORL1, FKBP1A, N4BP1, SERPINB10, PSMD9, DUSP7, DNAJC10, TGFB1, FETUB, SERPINB6,
RAG1, MYADM, PPP2R1A, PTPN1, TAOK3, CALR, NR1H2, MEN1, BCOR, HMSD, DEPTOR, PRDX5, SERPINB4, PTPRC, WNT1, DUSP4, C5, ST13, WFDC8, TPR, RASD2, PRKAR2B, TIMP4, DPEP1, PAPLN,
RPL13A, PSMD13, ANAPC7, SERPINH1, TFAP2B, HMG20B, KDM3A, DAPK1, PRKCD, IL24, ATG14, PPP1R1C, NLE1, SERPINB11, EIF4E2, SRCIN1, SOCS2, CDKN1B, GREM1, CISH, SERPINA6, CST3, EIF4EBP2, NF1, STK38,
CARD17P, DUSP1, FZR1, LYN, PAX6, MBIP, AGO2, YWHAB, SNX6, G6PD, UBA52, STIL, CHP1, AKT1S1, GPI, SPINT1, ILF3, IMPACT, SET, UBE2B, SVBP, ENG

Gene set: negative regulation of cellular protein metabolic process
Any process that stops, prevents, or reduces the frequency, rate or extent of the chemical reactions and pathways involving a protein, occurring at the level of an individual cell. (Gene Ontology, GO_0032269)
Link: http://amigo.geneontology.org/amigo/term/GO:0032269
